Organism: Homo sapiens
Source: ChEA3 tissue library, hematopoietic
Content: genes co-expressed with the factor in samples of this tissue

Co-expressed genes (300):
MTND3P16 AC007326.12 CTD-2267D19.4 TAS2R14 CYCSP40 OR2G2 MT3 RP5-1132H15.2 RPL5P16 AC018880.1 FMO11P ADCY10P1 ILF2P2 MSANTD3 RPL35AP12 SLC25A51P3 POLR3GP2 RP11-216M21.4 ZNF665 ZNF33CP CRIPTOP5 SIRPAP1 MAP1LC3C CTD-2267D19.7 KRT2
HSPE1P14 TRPV5 RP11-420H19.1 ACTG1P13 RP11-81M19.1 RP11-359P18.5 GTF2IP8 RP11-815J4.5 GYG1P2 QDPR RP11-718M20.5 TAS2R39 RP11-213G2.3 RP11-19P22.6 BPIFA2 RP11-265D20.1 CTA-714B7.4 RP4-539M6.18 CCDC163 EIF4BP5 KRT16P4 CTD-2110K23.1 PEBP1P1 OR7E41P SNRPGP20
RP11-359P18.6 RNF145 CALCA LRRC3B RP11-244H18.4 RP11-1079J22.1 AF241726.2 RP11-1217F2.17 RP11-1079K10.1 GPR135 RPL5P18 CYP4F44P POLR3DP1 GCM2 HDAC1P1 SYT8 DNM1P49 ANO7 UBE2Q2P1 ANKRD18CP KRABD5P1 DNM1P28 RP11-382B18.6 GOLGA8VP MARCHF8
SLC5A2 DUSP5P2 RPL9P16 TGM7 SUGT1P3 RP11-64C12.3 PPP1R26P3 DDX55 KRT8P18 SPIRE2 RPL23AP75 AC025750.7 TAF6L ACOXL CHKA DNHD1 RP11-549A6.1 SERPINB11 DUSP21 SNX29P2 RP11-435O11.5 CHRM5 MTRNR2L9 MRPL18 IGHVIII-20-2
PDSS1 AC012501.3 EXOSC10 HMGN2P47 MLANA RP11-322L17.1 AC105399.2 KRTAP21-4P RP11-56P9.10 TRIM64DP TPT1P2 ASPHD1 RLBP1 VDAC1P8 FRMPD3 OR6C5P GOLGA6L22 RPL22P19 AAMDC INPP5F KRTAP7-1 RPS24P8 RP11-708H21.1 DNAH10OS NSG1
LGI2 RP11-18O11.2 SPG7 MORF4 NFASC GAB3 SHROOM3 DRG2 ZIC4 CUBNP1 TSSK2 CTD-2245F17.3 RP11-235E17.2 KCNS2 AC006994.1 MCC TECTB FAM187B2P RPS10P14 DNAJB14 RP11-632K20.8 PRKCB RPL5P15 NOP56P1 ELOA3DP
RPL4P6 IDI2 RTEL1-TNFRSF6B NSRP1 LGI1 RP11-33E15.1 RNPS1P1 AC105342.1 RBM20 DDX60L KCTD19 NOL8P1 SNHG33 NRIP2 OR4A14P STIM2 SKINT1L AC005300.5 RP11-137J7.3 NIM1K DENND2A DHX36 DPY19L2P2 SLC68A1 RP11-271C24.3
RP4-566D2.1 RCC2P6 TIGD6 EID2B PLA2G4D PRDM15 ARL5AP4 GK2 CCL3P1 MTND5P7 IL20RB POLR1B MTND1P36 GGT6 CEP43 WNT9B ARMC5 SPATA16 SLC4A5 TM4SF20 TNNI1 SEPTIN14P12 MAB21L3 C2orf92 RP11-259P15.3
EPHX4 RP11-681H10.1 KCNE4 SNTB2 AP3B2 APOB RASGRF1 UBXN2A MINK1 AL022397.1 NT5DC1 GDF5 BSND COPS8 NXPE1 POLM TMSB10P1 PNLIPRP1 ZNF683 KHDRBS3 ABL2 ZNF774 WDR90 HTR2C DTWD2
MT1A SCIN RPL34P6 UTP18 RP11-29O13.1 HSPD1P6 SHROOM2P1 B3GAT1 NMUR1 COXFA4P2 GP2 MAPT RXYLT1 EEF1A1P28 L34079.2 GRM6 GTF3AP1 GRPEL2P2 AP000343.1 CABP4 GLB1L3 NOL8 STAC2 AC005086.1 RPL23AP43
AC005086.3 RBMXP2 WBP2NL PIK3R1 RP5-961K14.2 RP11-410L14.1 NOTCH4 RPS27P14 CYP3A43 AC004076.7 PUS1 FBXL2 OVCA2 RPL21P41 RP1-212G6.4 CLUHP10 NEMF CDH8 RPF2P1 DAZAP2P1 PPP1R13L HMGB1P12 OR7E162P TAAR5 RARB
FAM161B MAPK8IP2 MARVELD3 HOGA1 KIF27 ARRDC5 HAUS6 APBA3 MDN1 IFT122 RP11-188I24.1 NEU4 TMPRSS12 RPS28P1 RP11-256K7.1 CYP4F62P RP13-77O11.12 MTND4LP20 AC093084.1 IGLJ5 ACTRT2 KRTAP10-13P RP11-366M4.18 VN1R28P RP11-34P1.1

Transcription factor: MESP2 (mesoderm posterior bHLH transcription factor 2)
